Organism: Homo sapiens
Source: DSigDB
Evidence: PubChem bioassay activity

Targets (2):
- CYP3A4 (cytochrome P450 family 3 subfamily A member 4): Potency 15.8489 uM
- PPARG (peroxisome proliferator activated receptor gamma): Ratio Potency (uM) 9.52052 uM

Compound: irbesartan
